Organism: Homo sapiens
Source: miEAA, NPInter mature

microRNAs (77):
hsa-miR-1206, hsa-miR-1227-3p, hsa-miR-1252-5p, hsa-miR-126-3p, hsa-miR-1268a, hsa-miR-1279, hsa-miR-1294, hsa-miR-1302, hsa-miR-1305, hsa-miR-136-3p, hsa-miR-138-2-3p, hsa-miR-139-3p, hsa-miR-144-3p, hsa-miR-146b-3p, hsa-miR-16-1-3p, hsa-miR-190a-5p, hsa-miR-190b-5p, hsa-miR-193b-3p, hsa-miR-205-3p, hsa-miR-208a-3p, hsa-miR-208b-3p, hsa-miR-21-3p, hsa-miR-218-1-3p, hsa-miR-299-3p, hsa-miR-3065-3p,
hsa-miR-30c-1-3p, hsa-miR-30c-2-3p, hsa-miR-3119, hsa-miR-3129-5p, hsa-miR-3140-3p, hsa-miR-3145-3p, hsa-miR-3152-3p, hsa-miR-3160-3p, hsa-miR-3163, hsa-miR-3169, hsa-miR-3188, hsa-miR-323a-3p, hsa-miR-335-3p, hsa-miR-33a-3p, hsa-miR-340-3p, hsa-miR-373-3p, hsa-miR-377-3p, hsa-miR-421, hsa-miR-4264, hsa-miR-4282, hsa-miR-4307, hsa-miR-433-3p, hsa-miR-450b-3p, hsa-miR-492, hsa-miR-493-3p,
hsa-miR-499a-3p, hsa-miR-513a-3p, hsa-miR-520d-3p, hsa-miR-524-3p, hsa-miR-539-5p, hsa-miR-545-3p, hsa-miR-548x-3p, hsa-miR-567, hsa-miR-568, hsa-miR-582-3p, hsa-miR-590-3p, hsa-miR-607, hsa-miR-616-3p, hsa-miR-617, hsa-miR-618, hsa-miR-628-3p, hsa-miR-641, hsa-miR-655-3p, hsa-miR-664a-3p, hsa-miR-7-2-3p, hsa-miR-708-3p, hsa-miR-769-3p, hsa-miR-802, hsa-miR-888-3p, hsa-miR-940,
hsa-miR-944, hsa-miR-96-3p

microRNA set: HP1BP3
